Organism: Homo sapiens
Source: Harmonizome dataset HPO Gene-Disease Associations
Set type: phenotype
Association: gene-phenotype associations by mapping disease genes to disease phenotypes
Measurement: association by data aggregation

Genes (17):
PDGFB, SPG21, SPAST, TARDBP, CHMP2B, HEXA, PRNP, PSEN1, MAPT, EHMT1, DNMT1, GM2A, JPH3, DCTN1, C9orf72, GBA1, GRN

Gene list: diminished motivation
A reduction in goal-directed behavior, that is, motivation, the determinant of behavior and adaptation that allows individuals to get started, be energized to perform a sustained and directed action. (Human Phenotype Ontology, HP_0000745)
Link: http://compbio.charite.de/hpoweb/showterm?id=HP:0000745
